Organism: Homo sapiens
Source: miEAA, NPInter precursor

microRNAs (5):
- hsa-mir-6838
- hsa-mir-6766
- hsa-mir-210
- hsa-mir-122
- hsa-mir-98

microRNA set: SGK1
